Organism: Homo sapiens
Source: Enrichr library Jensen COMPARTMENTS
Set type: proteins located in a subcellular compartment
Resource: http://compartments.jensenlab.org/

Genes (211):
ABCA5, ADAM30, ANKRD13A, ANKRD13B, ANKRD13D, ANKRD27, ANXA2, ANXA6, ANXA8, ANXA8L1, AP1AR, AP5M1, AP5S1, ARF1, ARL8A, ARL8B, ASTN2, ATG9A, ATP13A2, ATP7A, ATP7B, BACE1, BST2, CD1E, CD300LG,
CD63, CD74, CD79A, CHID1, CHMP1B, CHMP2A, CHMP2B, CHMP3, CHMP4A, CHMP4B, CHMP4C, CHMP6, CLCN3, CLCN4, CLN3, CLTCL1, CRHBP, CST3, CTNS, CTSH, CXCR4, CYB561A3, DDIT3, DERL1, DERL2,
DYSF, ECPAS, EGFR, ELAPOR1, EXOC8, F2R, FIG4, FYCO1, GALNTL5, GJA1, GNPNAT1, GOSR2, HDAC6, HGS, HLA-DMA, HLA-DMB, HLA-DRA, HLA-DRB1, HLA-DRB5, HSPA8, HTT, IFITM3, IFNAR1, IGF2R, KCNQ1,
KIDINS220, LAMP1, LAMP2, LAMTOR1, LAMTOR2, LAMTOR3, LAMTOR4, LAMTOR5, LDLR, LGMN, LRAT, LRRK2, LTV1, M6PR, MAGI2, MAP1LC3A, MAP2K1, MAP2K2, MAPK1, MAPK3, MARCHF1, MCOLN1, MICALL1, MITD1, MMD,
MTM1, MVB12A, MVB12B, NAPSA, NBR1, NDFIP2, NMNAT2, NPC1, NSG2, NTRK1, OSBPL11, OSBPL1A, OSBPL9, PARM1, PCSK9, PGA3, PGA4, PGA5, PIK3C3, PIK3R4, PIKFYVE, PIP4P1, PIP4P2, PLD1, PMEL,
RAB11A, RAB14, RAB22A, RAB27A, RAB27B, RAB7A, RAB9A, RAP1A, RAPGEF2, RASGEF1B, RHOB, RILP, RNF128, RNF13, RUBCN, SDF4, SFTPB, SFTPC, SLA2, SLC11A1, SLC11A2, SLC17A8, SLC29A3, SLC2A4, SLC30A2,
SLC30A3, SLC30A4, SLC31A1, SLC31A2, SLC38A9, SLC40A1, SLC9A6, SLC9A9, SNF8, SNX14, SNX16, SPPL2A, SQSTM1, SRC, STARD3, STARD3NL, STEAP3, STX7, STX8, TF, TICAM2, TMEM106B, TMEM165, TMEM192, TMEM59,
TMEM9, TPT1, TSG101, TSPAN15, TTPA, UNC13D, UVRAG, VAC14, VAMP5, VAMP7, VAMP8, VIPAS39, VPS16, VPS18, VPS26B, VPS28, VPS29, VPS33A, VPS33B, VPS35, VPS36, VPS37A, VPS37B, VPS37C, VPS37D,
VPS39, VPS41, VPS4A, VPS4B, VTI1A, VTI1B, WASH6P, WDR48, ZC3HAV1, ZP2, ZP3

Gene set: Late endosome
